# cholesterol import

Organism: Canis lupus familiaris
Source: Gene Ontology annotations
Aspect: biological process
Evidence codes: IBA biological aspect of ancestor; IEA electronic annotation

The directed movement of cholesterol into a cell or organelle.

Genes annotated directly (5):
- CD36 (CD36 molecule): involved in, IEA
- STARD5 (StAR related lipid transfer domain containing 5): involved in, IBA; IEA
- SCARB1 (scavenger receptor class B member 1): involved in, IEA
- APOA1 (apolipoprotein A1): involved in, IEA
- STARD4 (StAR related lipid transfer domain containing 4): involved in, IBA; IEA

Identifier: GO:0070508
Synonyms: cholesterol uptake
Parent terms: is a cholesterol transport
